# eukaryotic 48S preinitiation complex

Organism: Arabidopsis thaliana
Source: Gene Ontology annotations
Aspect: cellular component
Evidence codes: IBA biological aspect of ancestor; IEA electronic annotation

The protein-ribosome-tRNA complex that has just recognized the start codon of a capped mRNA. It is composed of the small ribosomal subunit, eukaryote initiation factors (eIF) eIF3 complex, eIF1, eIF1A, eIF2-GDP, eIF4 complex and initiatior-methionine-tRNA. Recognition of the start codon triggers downstream steps in the pathway, including eIF1 dissociation; Pi release from eIF2; and conversion to the closed, scanning-arrested conformation of the PIC.

Genes annotated directly (2):
- AT2G40290 (Eukaryotic translation initiation factor 2 subunit 1): part of, IBA
- EIF2 ALPHA (eukaryotic translation initiation factor 2 alpha subunit): part of, IBA

Genes annotated directly: part of, IEA (21):
TIF3C2, EIF3E, TIF3B1, TIF3H1, EIF3G2, EIF3B-2, EIF3G1, AT5G25754, EIF3C, AT5G37475, AT2G46290, AT5G25757, EIF3A, AT4G20980, AT5G15610, AT3G02200, EIF2, AT5G44320, TRIP-1, EIF3K, AT1G66070

Identifier: GO:0033290
Synonyms: eukaryotic 48S pre-initiation complex
Parent terms: is a cytosolic translation preinitiation complex
